Organism: Rattus norvegicus
Source: Gene Ontology annotations
Aspect: molecular function
Evidence codes: IBA biological aspect of ancestor; IEA electronic annotation; ISO sequence orthology; ISS sequence or structural similarity

Genes annotated directly (4):
- Sec14l1 (SEC14-like lipid binding 1): enables, IBA; IEA; ISO
- Trim25 (tripartite motif-containing 25): enables, IEA; ISO
- Rhot1 (ras homolog family member T1): enables, ISO
- Rnf135 (ring finger protein 135): enables, ISS; ISO

GO term: RIG-I binding
Binding to RIG-I, a cytosolic pattern recognition receptor that initiates an antiviral signaling pathway upon binding to viral RNA.
Identifier: GO:0039552
Synonyms: DDX58 binding; DDX58/RIG-I binding
Parent terms: is a signaling receptor binding
